# antimicrobial humoral immune response mediated by antimicrobial peptide (GO:0061844)

Organism: Rattus norvegicus
Source: miEAA, GO Annotations indirect mature

microRNAs (1):
- rno-miR-195-5p
